# 7-AMINO-4-HYDROXY-2-NAPHTHALENESULFONIC ACID

Organism: Homo sapiens
Source: DSigDB
Evidence: PubChem bioassay activity

Targets (28):
- APOBEC3G (apolipoprotein B mRNA editing enzyme catalytic subunit 3G): Average IC50 9.44 uM
- AR (androgen receptor): Ratio Potency (uM) 4.20649 uM; Potency 5.5028 uM; Ratio Potency (uM) 5.70904 uM; Potency 6.1645 uM
- CASP6 (caspase 6): AC50_uM 2.15 uM
- COPS5 (COP9 signalosome subunit 5)
- CTDSP1 (CTD small phosphatase 1)
- DNMT1 (DNA methyltransferase 1)
- DUSP3 (dual specificity phosphatase 3): IC50_Mean 3.43 uM
- ESR1 (estrogen receptor 1): Potency 19.4938 uM; Ratio Potency (uM) 24.5412 uM
- FEN1 (flap structure-specific endonuclease 1): Potency 8.9125 uM
- GLS (glutaminase): Potency 3.9811 uM
- MMP2 (matrix metallopeptidase 2)
- NSD2 (nuclear receptor binding SET domain protein 2): AC50_uM 6.49 uM
- PABPC1 (poly(A) binding protein cytoplasmic 1)
- PAFAH1B2 (platelet activating factor acetylhydrolase 1b catalytic subunit 2)
- PAFAH1B3 (platelet activating factor acetylhydrolase 1b catalytic subunit 3)
- PAFAH2 (platelet activating factor acetylhydrolase 2)
- POLH (DNA polymerase eta): Potency 5.6234 uM
- POLI (DNA polymerase iota): Potency 8.9125 uM
- POLK (DNA polymerase kappa): Potency 14.1254 uM
- PRMT1 (protein arginine methyltransferase 1)
- PSIP1 (PC4 and SRSF1 interacting protein 1)
- PTPN11 (protein tyrosine phosphatase non-receptor type 11): IC50_Mean 1.04 uM
- PTPN5 (protein tyrosine phosphatase non-receptor type 5)
- RAD54L (RAD54 like)
- TNNC1 (troponin C1, slow skeletal and cardiac type)
- TNNI3 (troponin I3, cardiac type)
- TNNT2 (troponin T2, cardiac type)
- UHRF1 (ubiquitin like with PHD and ring finger domains 1)
